# regulation of oocyte maturation (GO:1900193)

Organism: Caenorhabditis elegans
Source: WormEnrichr library GO Biological Process AutoRIF
Set type: genes linked to the term through PubMed papers that mention both

Genes (73):
egg-5, cyl-1, lab-1, inx-22, wee-1.3, cacn-1, dod-24, lig-4, spn-4, mex-3, daf-18, acr-16, oma-1, ced-9, twk-1, sand-1, gpx-1, gld-2, gpx-5, spr-1, inx-21, oma-2, eri-7, gpx-3, tln-1,
meg-1, kin-1, fem-3, sep-1, egrh-1, cdc-25.3, taf-4, exp-1, glp-1, cyd-1, clh-3, inx-8, cdc-25.2, gsp-1, gcn-1, gck-3, cyb-3, pat-2, mex-5, cdk-1, rab-5, gpx-2, vps-33.2, mbk-2, ergo-1,
skn-1, sepa-1, pash-1, cdc-25.1, inx-14, inx-9, F46C5.9, abcf-3, rab-7, lin-41, gld-1, mpk-1, clec-60, vab-1, drh-3, pie-1, egg-4, pos-1, ceh-18, sacy-1, egl-1, vps-33.1, pat-3
